Organism: Homo sapiens
Source: DSigDB
Evidence: ChEMBL activity

Targets (1):
- MAPK14 (mitogen-activated protein kinase 14)

Compound: Doramapimod
